Organism: Rattus norvegicus
Source: Gene Ontology annotations
Aspect: molecular function
Evidence codes: IEA electronic annotation; ISO sequence orthology

Genes annotated directly (4):
- Atp8a2 (ATPase phospholipid transporting 8A2): enables, IEA; ISO
- Atp8b1 (ATPase phospholipid transporting 8B1): enables, IEA; ISO
- Cdc50a (cell division cycle 50 P4-ATPase accessory subunit A): enables, ISO
- Cdc50b (cell division cycle 50 P4-ATPase accessory subunit B): enables, IEA; ISO

Further genes annotated to more specific terms (3):
Atp11a, Atp11c, Atp8a1

GO term: aminophospholipid flippase activity
Enables the transfer of aminophospholipids from the exoplasmic to the cytosolic leaflet of a membrane, using energy from the hydrolysis of ATP. Aminophospholipids contain phosphoric acid as a mono- or diester and an amino (NH2) group.
Identifier: GO:0015247
Parent terms: is a flippase activity
Child terms with annotated genes: phosphatidylserine flippase activity (4)
